spliceosomal tri-snRNP complex
Canis lupus familiaris, Gene Ontology annotations

A spliceosomal snRNP complex that is formed by the association of the U4/U6 (or U4atac/U6atac) snRNP with the U5 snRNP.

Identifier: GO:0097526
Parent terms: is a spliceosomal snRNP complex
Child terms with annotated genes: U4/U6 x U5 tri-snRNP complex (112)
Aspect: cellular component
Evidence codes: IBA biological aspect of ancestor; IEA electronic annotation

Genes annotated directly (5):
- LSM7 (LSM7 homolog, U6 small nuclear RNA and mRNA degradation associated): part of, IEA
- LOC111098242 (small nuclear ribonucleoprotein G-like): part of, IBA; IEA
- PRPF31 (pre-mRNA processing factor 31): part of, IBA; IEA
- SNRPG (small nuclear ribonucleoprotein polypeptide G): part of, IEA
- A0A8I3S472: part of, IBA; IEA

Further genes annotated to more specific terms (111):
- A0A8I3MN89
- A0A8I3MYH2
- A0A8I3N8H4
- A0A8I3NPH2
- A0A8I3NQJ9
- A0A8I3NSG4
- A0A8I3NW38
- A0A8I3P279
- A0A8I3PWT6
- A0A8I3Q5I9
- A0A8I3QC65
- Canis lupus familiaris (dog) U4 spliceosomal RNA (ENSCAFG00030010470.1, ENSCAFG00040020387.1, ENSCAFG00845015596.1)
- Canis lupus familiaris (dog) U4 spliceosomal RNA (ENSCAFG00030010736.1, ENSCAFG00845020531.1)
- Canis lupus familiaris (dog) U4 spliceosomal RNA (ENSCAFG00030015098.1, ENSCAFG00030015110.1, ENSCAFG00040009057.1, ENSCAFG00845006766.1)
- Canis lupus familiaris (dog) U4 spliceosomal RNA (ENSCAFG00030015545.1, ENSCAFG00845021102.1)
- Canis lupus familiaris (dog) U4 spliceosomal RNA (ENSCAFG00030017028.1, ENSCAFG00845001016.1)
- Canis lupus familiaris (dog) U4 spliceosomal RNA (ENSCAFG00030023841.1, ENSCAFG00845020220.1)
- Canis lupus familiaris (dog) U4 spliceosomal RNA (ENSCAFG00030024910.1, ENSCAFG00040002305.1, ENSCAFG00845028032.1)
- Canis lupus familiaris (dog) U4 spliceosomal RNA (ENSCAFG00040006428.1, ENSCAFG00845001091.1)
- Canis lupus familiaris (dog) U4 spliceosomal RNA (ENSCAFG00040007190.1, ENSCAFG00845010912.1)
- Canis lupus familiaris (dog) U4 spliceosomal RNA (ENSCAFG00040024160.1, ENSCAFG00845020794.1)
- Canis lupus familiaris (dog) U4 spliceosomal RNA (ENSCAFG00040024354.1, ENSCAFG00845030732.1)
- Canis lupus familiaris (dog) U4 spliceosomal RNA (ENSCAFG00845010241.1)
- Canis lupus familiaris (dog) U4 spliceosomal RNA (ENSCAFG00845013338.1)
- Canis lupus familiaris (dog) U4 spliceosomal RNA (ENSCAFG00845018348.1)
- Canis lupus familiaris (dog) U4 spliceosomal RNA (ENSCAFG00845028186.1)
- DDX23 (DEAD-box helicase 23)
- EFTUD2 (elongation factor Tu GTP binding domain containing 2)
- LOC100684393 (small nuclear ribonucleoprotein-associated proteins B and B')
- LOC119864049 (U4 spliceosomal RNA)
- LOC119864074 (U6 spliceosomal RNA)
- LOC119864807 (U4 spliceosomal RNA)
- LOC119864841 (U6 spliceosomal RNA)
- LOC119865261 (U4 spliceosomal RNA)
- LOC119865469 (U4 spliceosomal RNA)
- LOC119865472 (U4 spliceosomal RNA)
- LOC119865476 (U4 spliceosomal RNA)
- LOC119865492 (U4 spliceosomal RNA)
- LOC119866009 (U4 spliceosomal RNA)
- LOC119866469 (U4 spliceosomal RNA)
- LOC119866471 (U4 spliceosomal RNA)
- LOC119866782 (U4 spliceosomal RNA)
- LOC119866784 (U4 spliceosomal RNA)
- LOC119866952 (U4 spliceosomal RNA)
- LOC119866954 (U4 spliceosomal RNA)
- LOC119866955 (U4 spliceosomal RNA)
- LOC119867240 (U4 spliceosomal RNA)
- LOC119867241 (U4 spliceosomal RNA)
- LOC119867666 (U4 spliceosomal RNA)
- LOC119867675 (U4 spliceosomal RNA)
- LOC119867677 (U4 spliceosomal RNA)
- LOC119867754 (U4 spliceosomal RNA)
- LOC119868623 (U6 spliceosomal RNA)
- LOC119868680 (U4 spliceosomal RNA)
- LOC119868684 (U4 spliceosomal RNA)
- LOC119868695 (U4 spliceosomal RNA)
- LOC119868696 (U4 spliceosomal RNA)
- LOC119868697 (U4 spliceosomal RNA)
- LOC119868701 (U4 spliceosomal RNA)
- LOC119869445 (U4 spliceosomal RNA)
- LOC119869449 (U4 spliceosomal RNA)
- LOC119869450 (U4 spliceosomal RNA)
- LOC119869640 (U4 spliceosomal RNA)
- LOC119869641 (U4 spliceosomal RNA)
- LOC119869642 (U4 spliceosomal RNA)
- LOC119869661 (U6 spliceosomal RNA)
- LOC119869947 (U4 spliceosomal RNA)
- LOC119869948 (U4 spliceosomal RNA)
- LOC119870588 (U4 spliceosomal RNA)
- LOC119870591 (U4 spliceosomal RNA)
- LOC119871384 (U4 spliceosomal RNA)
- LOC119871695 (U6 spliceosomal RNA)
- LOC119871727 (U4 spliceosomal RNA)
- LOC119871734 (U4 spliceosomal RNA)
- LOC119871735 (U4 spliceosomal RNA)
- LOC119872045 (U6 spliceosomal RNA)
- LOC119872083 (U4 spliceosomal RNA)
- LOC119872439 (U4 spliceosomal RNA)
- LOC119872759 (U4 spliceosomal RNA)
- LOC119872764 (U4 spliceosomal RNA)
- LOC119873150 (U4 spliceosomal RNA)
- LOC119873454 (U6 spliceosomal RNA)
- LOC119873522 (U4 spliceosomal RNA)
- LOC119873529 (U4 spliceosomal RNA)
- LOC119873535 (U4 spliceosomal RNA)
- LOC119873806 (U4 spliceosomal RNA)
- LOC119874103 (U4 spliceosomal RNA)
- LOC119874365 (U4 spliceosomal RNA)
- LOC119877638 (NHP2-like protein 1)
- LOC119881738 (U6 spliceosomal RNA)
- LOC609886 (NHP2-like protein 1)
- LSM2 (LSM2 homolog, U6 small nuclear RNA and mRNA degradation associated)
- LSM3 (LSM3 homolog, U6 small nuclear RNA and mRNA degradation associated)
- LSM5 (LSM5 homolog, U6 small nuclear RNA and mRNA degradation associated)
- LSM6 (LSM6 homolog, U6 small nuclear RNA and mRNA degradation associated)
- LSM8 (LSM8 homolog, U6 small nuclear RNA associated)
- PRPF18 (pre-mRNA processing factor 18)
- PRPF3 (pre-mRNA processing factor 3)
- PRPF4 (pre-mRNA splicing tri-snRNP complex factor PRPF4)
- PRPF6 (pre-mRNA processing factor 6)
- PRPF8 (pre-mRNA processing factor 8)
- RBM42 (RNA binding motif protein 42)
- SART1 (spliceosome associated factor 1, recruiter of U4/U6.U5 tri-snRNP)
- SNRNP40 (small nuclear ribonucleoprotein U5 subunit 40)
- SNRPB (small nuclear ribonucleoprotein polypeptides B and B1)
- SNRPD2 (small nuclear ribonucleoprotein D2 polypeptide)
- SNRPE (small nuclear ribonucleoprotein polypeptide E)
- TXNL4A (thioredoxin like 4A)
- TXNL4B (thioredoxin like 4B)
- USP39 (ubiquitin specific peptidase 39)
- ZMAT2 (zinc finger matrin-type 2)
